# phytochrome binding

Organism: Arabidopsis thaliana
Source: Gene Ontology annotations
Aspect: molecular function
Evidence codes: IDA direct assay; IMP mutant phenotype; IPI physical interaction; ISS sequence or structural similarity

Binding to a phytochrome.

Genes annotated directly (4):
- ANK6 (Ankyrin repeat family protein): enables, IDA PMID:21395597; IMP PMID:27143545
- PIL5 (phytochrome interacting factor 3-like 5): enables, IDA PMID:15486102
- PIA1: enables, ISS
- ZFN1 (zinc finger protein 1): enables, IPI with PHYA PMID:22232680; IPI with PHYB PMID:22232680

Identifier: GO:0010313
Parent terms: is a protein binding
